ELAVL2 (Homo sapiens): relations recorded in curated interaction databases

ELAVL2 interacts with ACIN1 (IntAct/BioGRID) [PMID 28514442, 33961781]; ALG13 (IntAct/BioGRID) [PMID 28514442, 33961781]; APOBEC3B (IntAct/BioGRID) [PMID 28514442, 33961781]; APOBEC3D (IntAct/BioGRID) [PMID 28514442, 33961781]; APOBEC3F (IntAct/BioGRID) [PMID 28514442, 33961781]; AQR (IntAct/BioGRID) [PMID 28514442, 33961781]; ATXN2 (IntAct/BioGRID) [PMID 28514442, 33961781]; BMI1 (BioGRID) [PMID 24457600]; CAND1 (IntAct/BioGRID) [PMID 21145461]; CAPZB (BioGRID) [PMID 35271311]; CASC3 (IntAct/BioGRID) [PMID 28514442, 33961781]; CBX6 (BioGRID) [PMID 33961781]; CCDC12 (IntAct/BioGRID) [PMID 28514442, 33961781]; CCDC9 (IntAct/BioGRID) [PMID 28514442, 33961781]; CCP110 (IntAct) [PMID 35709258]; CDC40 (IntAct/BioGRID) [PMID 28514442, 33961781]; CDC5L (IntAct/BioGRID) [PMID 28514442]; CDK2 (BioGRID) [PMID 21319273]; CDKN2AIP (IntAct/BioGRID) [PMID 28514442, 33961781]; CDX1 (IntAct/BioGRID) [PMID 28514442, 33961781]; CELF5 (IntAct/BioGRID) [PMID 28514442]; CEP135 (IntAct) [PMID 35709258]; CEP192 (IntAct) [PMID 35709258]; CEP63 (IntAct) [PMID 35709258]; CLK2 (IntAct/BioGRID) [PMID 28514442, 33961781].
ELAVL2 interacts with CLK3 (IntAct/BioGRID) [PMID 28514442, 33961781]; CPEB1 (IntAct/BioGRID) [PMID 35140242]; CRNKL1 (IntAct/BioGRID) [PMID 28514442, 33961781]; CUL3 (IntAct/BioGRID) [PMID 21145461]; CWF19L1 (IntAct/BioGRID) [PMID 28514442, 33961781]; CWF19L2 (IntAct/BioGRID) [PMID 28514442, 33961781]; DAZL (BioGRID) [PMID 33961781]; DDRGK1 (BioGRID) [PMID 32807901]; DKC1 (IntAct/BioGRID) [PMID 28514442, 33961781]; ECH1 (IntAct) [PMID 29426014]; ELAVL1 (BioGRID) [PMID 29395067]; ELAVL3 (IntAct/BioGRID/HPRD) [PMID 12384599, 28514442, 33961781]; ELAVL4 (HPRD) [PMID 12384599]; ESRP1 (IntAct/BioGRID) [PMID 28514442]; ESS2 (IntAct/BioGRID) [PMID 28514442, 33961781]; FAM120A (IntAct/BioGRID) [PMID 28514442, 33961781]; G3BP1 (BioGRID) [PMID 26777405]; GAPDHS (BioGRID) [PMID 33961781]; GCFC2 (IntAct/BioGRID) [PMID 28514442, 33961781]; GEMIN8 (IntAct) [PMID 32814053]; GRSF1 (BioGRID) [PMID 32877691]; GSPT2 (IntAct/BioGRID) [PMID 28514442, 33961781]; GTPBP3 (IntAct/BioGRID) [PMID 28514442, 33961781]; H1-1 (IntAct/BioGRID) [PMID 26186194, 28514442, 33961781]; H1-4 (IntAct/BioGRID) [PMID 28514442].
ELAVL2 interacts with H1-5 (BioGRID) [PMID 33961781]; H1-6 (IntAct/BioGRID) [PMID 28514442, 33961781]; H2AC11 (BioGRID) [PMID 33961781]; H2AC13 (BioGRID) [PMID 33961781]; H2AC15 (BioGRID) [PMID 33961781]; H2AC16 (BioGRID) [PMID 33961781]; H2AC17 (BioGRID) [PMID 33961781]; H2AX (IntAct/BioGRID) [PMID 28514442]; HIF1AN (IntAct) [PMID 29426014]; HNRNPAB (IntAct/BioGRID) [PMID 20211142]; HNRNPC (IntAct/BioGRID) [PMID 28514442, 33961781]; HNRNPCL1 (IntAct/BioGRID) [PMID 28514442, 33961781]; HNRNPL (IntAct/BioGRID) [PMID 28514442, 33961781]; HNRNPR (IntAct/BioGRID) [PMID 28514442]; HNRNPUL2 (IntAct/BioGRID) [PMID 28514442, 33961781]; HOXC9 (IntAct/BioGRID) [PMID 20211142]; IGF2BP1 (IntAct/BioGRID) [PMID 28514442, 33961781]; IGF2BP2 (IntAct/BioGRID) [PMID 28514442, 29395067, 33961781]; IGF2BP3 (IntAct/BioGRID) [PMID 28514442, 33961781]; ILF2 (IntAct/BioGRID) [PMID 26186194, 28514442, 33961781]; ILF3 (BioGRID) [PMID 33961781]; IREB2 (IntAct/BioGRID) [PMID 28514442, 33961781]; ISY1 (IntAct/BioGRID) [PMID 28514442, 33961781]; KIF23 (BioGRID) [PMID 31586073]; KRR1 (BioGRID) [PMID 33961781].
ELAVL2 interacts with LARP1 (IntAct/BioGRID) [PMID 28514442]; LARP1B (IntAct/BioGRID) [PMID 28514442, 33961781]; LARP4B (BioGRID) [PMID 33961781]; LIN28A (IntAct) [PMID 34816099]; LIN28B (BioGRID) [PMID 24778252, 33961781]; MAP7 (BioGRID) [PMID 33961781]; MAPT (IntAct) [PMID 35063084]; MATR3 (IntAct/BioGRID) [PMID 28514442, 33961781]; MKRN2 (IntAct/BioGRID) [PMID 28514442, 33961781]; MOV10 (IntAct/BioGRID) [PMID 28514442, 33961781]; MYC (BioGRID) [PMID 35013218]; MYCN (BioGRID) [PMID 35013218]; NBEAL2 (IntAct) [PMID 29187380]; NCBP1 (BioGRID) [PMID 33961781]; NCBP3 (IntAct/BioGRID) [PMID 28514442]; NR2E3 (IntAct/BioGRID) [PMID 20211142]; NR3C1 (BioGRID) [PMID 31182584]; NUP42 (BioGRID) [PMID 33961781]; OASL (IntAct) [PMID 30833792]; ODF2 (IntAct) [PMID 35709258]; OTUD4 (BioGRID) [PMID 31138677]; PABPC1 (IntAct/BioGRID) [PMID 28514442, 33961781]; PABPC4 (IntAct/BioGRID) [PMID 28514442]; PABPC4L (IntAct/BioGRID) [PMID 28514442, 33961781]; PABPC5 (BioGRID) [PMID 33961781].
ELAVL2 interacts with PAIP1 (IntAct/BioGRID) [PMID 28514442, 33961781]; PAIP2B (IntAct/BioGRID) [PMID 28514442, 33961781]; PHAX (IntAct/BioGRID) [PMID 28514442, 33961781]; PHB1 (BioGRID) [PMID 27025967]; PNN (IntAct/BioGRID) [PMID 28514442, 33961781]; POC5 (IntAct) [PMID 35709258]; POLR3H (IntAct/BioGRID) [PMID 28514442, 33961781]; PPIE (IntAct/BioGRID) [PMID 28514442, 33961781]; PRKRA (IntAct/BioGRID) [PMID 28514442, 33961781]; PRR11 (BioGRID) [PMID 26186194]; PRR3 (BioGRID) [PMID 33961781]; PSPC1 (BioGRID) [PMID 35271311]; PTBP3 (BioGRID) [PMID 33961781]; PUM1 (IntAct/BioGRID) [PMID 28514442, 33961781]; PUM2 (IntAct/BioGRID) [PMID 28514442, 33961781]; PURG (BioGRID) [PMID 33961781]; QKI (BioGRID) [PMID 33961781]; RALY (IntAct/BioGRID) [PMID 28514442, 33961781]; RALYL (BioGRID) [PMID 26186194]; RBFOX2 (IntAct/BioGRID) [PMID 20211142]; RBM22 (IntAct/BioGRID) [PMID 28514442, 33961781]; RBM3 (BioGRID) [PMID 26472337]; RBM39 (BioGRID) [PMID 28302793]; RBM45 (IntAct/BioGRID) [PMID 28514442, 33961781]; RBM47 (BioGRID) [PMID 33961781].
ELAVL2 interacts with RBMS2 (IntAct/BioGRID) [PMID 28514442, 33961781]; RBMX (IntAct/BioGRID) [PMID 26186194, 28514442, 33961781]; RBMXL1 (IntAct/BioGRID) [PMID 28514442, 33961781]; RNPS1 (IntAct/BioGRID) [PMID 28514442]; RO60 (IntAct/BioGRID) [PMID 28514442, 33961781]; RPL23A (BioGRID) [PMID 33961781]; RPS6 (BioGRID) [PMID 33961781]; RSL1D1 (BioGRID) [PMID 33961781]; RTP3 (BioGRID) [PMID 33961781]; SAFB (IntAct/BioGRID) [PMID 28514442]; SAFB2 (IntAct/BioGRID) [PMID 28514442, 33961781]; SNRNP70 (BioGRID) [PMID 29802200]; SNW1 (IntAct/BioGRID) [PMID 28514442, 33961781]; SRRM2 (IntAct/BioGRID) [PMID 28514442]; SRRT (IntAct/BioGRID) [PMID 28514442, 33961781]; SRSF1 (IntAct/BioGRID) [PMID 28514442, 33961781]; SRSF10 (IntAct/BioGRID) [PMID 28514442]; SRSF3 (BioGRID) [PMID 33961781]; SRSF6 (BioGRID) [PMID 33961781]; SRSF8 (IntAct/BioGRID) [PMID 28514442, 33961781]; STAU2 (IntAct/BioGRID) [PMID 28514442, 33961781]; STRBP (IntAct/BioGRID) [PMID 28514442, 33961781]; SUGP2 (IntAct/BioGRID) [PMID 28514442, 33961781]; SUPV3L1 (IntAct/BioGRID) [PMID 28514442, 33961781]; SYF2 (IntAct/BioGRID) [PMID 28514442, 33961781].
ELAVL2 interacts with SYNCRIP (IntAct/BioGRID) [PMID 28514442, 33961781]; TARDBP (BioGRID) [PMID 20020773]; TFF2 (IntAct) [PMID 32814053]; TFIP11 (IntAct/BioGRID) [PMID 28514442, 33961781]; THAP3 (BioGRID) [PMID 33961781]; TRA2A (IntAct/BioGRID) [PMID 26186194, 28514442, 33961781]; TRA2B (IntAct/BioGRID) [PMID 28514442, 33961781]; TRIM67 (BioGRID) [PMID 36215168]; UBE2O (BioGRID) [PMID 36273042]; UBXN8 (BioGRID) [PMID 26389662]; UFL1 (BioGRID) [PMID 32807901]; UPF1 (IntAct/BioGRID) [PMID 28514442, 33961781]; WDR46 (BioGRID) [PMID 28514442, 33961781]; XAB2 (IntAct/BioGRID) [PMID 28514442, 33961781]; YBX1 (BioGRID) [PMID 33961781]; YBX2 (IntAct/BioGRID) [PMID 28514442, 33961781]; YTHDC1 (IntAct/BioGRID) [PMID 28514442, 33961781]; ZAR1L (BioGRID) [PMID 33961781]; ZBTB38 (BioGRID) [PMID 26186194]; ZC3H11A (IntAct/BioGRID) [PMID 28514442, 33961781]; ZC3H14 (IntAct/BioGRID) [PMID 28514442, 33961781]; ZC3H18 (IntAct/BioGRID) [PMID 28514442, 33961781]; ZC3H3 (BioGRID) [PMID 26186194]; ZCCHC3 (IntAct/BioGRID) [PMID 28514442, 33961781]; ZFR (IntAct/BioGRID) [PMID 28514442, 33961781].
ELAVL2 interacts with ZNF326 (IntAct/BioGRID) [PMID 28514442, 33961781]; ZNF346 (IntAct/BioGRID) [PMID 28514442, 33961781].